# normal 5' deoxyribonuclease (pyrimidine dimer) activity

Organism: Schizosaccharomyces pombe
Source: PomBase single-locus phenotype annotations

A molecular function phenotype in which the observed rate of 5' deoxyribonuclease (pyrimidine dimer) activity is normal (i.e. indistinguishable from wild type).

Genes whose perturbation gives this phenotype (1):
- rad13 (DNA repair nuclease Rad13): rad13-A (unknown, Not assayed or wild type, Enzyme assay data) PMID:7623848

Further genes annotated to more specific terms (1):
rad9

Identifier: FYPO:0004027
Parent terms: is a normal catalytic activity
Child terms with annotated genes: normal 5' deoxyribonuclease (pyrimidine dimer) activity during cellular response to UV (1)
